Organism: Drosophila melanogaster
Source: FlyBase phenotype annotations (phenotypic class, or the anatomical structure affected)

Genes whose perturbation gives this phenotype (6):
- ALiX (ALG-2 interacting protein X): ALiX<f03094> PMID:31607533
- arm (armadillo): arm<4> (somatic clone) PMID:23774295
- bark (bark beetle): bark<L200> (somatic clone) PMID:29706514
- CycB3 (Cyclin B3): CycB3<Δ> PMID:11369230
- grp (grapes): grp<unspecified> PMID:7925016
- nrv2 (nervana 2): nrv2<k13315> (somatic clone) PMID:29706514

Phenotype: midbody
